Phenotype: postorbital bristle
Species: Drosophila melanogaster
Database: FlyBase phenotype annotations (phenotypic class, or the anatomical structure affected)
Description: Small bristle of the adult postgena that is located immediately adjacent to the posterior of the eye (Haynie et al., 1986; Eichler et al., 2024). There are approximately 20 of these on each side, in a dorsoventral row (Eichler et al., 2024).
Identifier: FBbt:00004127
Synonyms: PoOr bristle; postorbital seta
Parent terms: is a adult head bristle; is a microchaeta; part of postgena

Genes whose perturbation gives this phenotype (6):
- Dfd (Deformed): Dfd<16> (somatic clone) PMID:22824425
- l(2)gd1 (lethal (2) giant discs 1): l(2)gd1<24> (somatic clone) PMID:17084357; l(2)gd1<d10> (somatic clone) PMID:17084357
- lab (labial): lab<2> PMID:11683178; lab<4> (somatic clone) PMID:22824425
- numb (numb): numb<hs.PU> (heat sensitive) PMID:12194853
- P29 (P29): P29<P29> PMID:10207150
- sens (senseless): sens<E2> (somatic clone) PMID:16624856
